Organism: Saccharomyces cerevisiae S288C
Source: Saccharomyces Genome Database phenotype annotations

Genes whose perturbation gives this phenotype (302):
- REF2 (RNA-processing protein REF2): null, systematic mutation set PMID:26357016
- ERG2 (C-8 sterol isomerase ERG2): null, systematic mutation set PMID:26357016
- PSP1: null, classical genetics PMID:31758572
- OPI7: null, systematic mutation set PMID:26357016
- ELO2: null, systematic mutation set PMID:26357016; null, classical genetics PMID:32212314
- YDL032W: null, systematic mutation set PMID:26357016
- SSH1: null, systematic mutation set PMID:26357016
- YOR082C: null, systematic mutation set PMID:26357016
- RPL23B: null, classical genetics, increased resistance to treatment by myriocin PMID:41619027
- YNL296W: null, systematic mutation set PMID:26357016
- RRD2: null, systematic mutation set PMID:26357016
- CHD1: null, systematic mutation set PMID:26357016; reduction of function, systematic mutation set PMID:34663920
- TLG2: null, systematic mutation set PMID:26357016
- GGA1: null, systematic mutation set PMID:26357016
- MIM1: repressible, systematic mutation set PMID:26357016
- PEP8: null, systematic mutation set PMID:26357016
- SCD5: repressible, systematic mutation set PMID:26357016
- FPR1: null, systematic mutation set PMID:26357016
- RPL9B (60S ribosomal protein uL6 RPL9B): null, systematic mutation set PMID:26357016
- RRN6: repressible, systematic mutation set PMID:26357016
- UTP22: repressible, systematic mutation set PMID:26357016
- RPL31A: null, classical genetics, increased resistance to treatment by myriocin PMID:41619027
- CDC7: repressible, systematic mutation set PMID:26357016
- TIM22: repressible, systematic mutation set PMID:26357016
- BRL1: repressible, systematic mutation set PMID:26357016
- YRA1: repressible, systematic mutation set PMID:26357016
- IRC10 (Irc10p): null, systematic mutation set PMID:26357016
- GRE2: null, systematic mutation set PMID:26357016
- YRB1: repressible, systematic mutation set PMID:26357016
- SEC11: repressible, systematic mutation set PMID:26357016
- TPN1: null, systematic mutation set PMID:26357016
- ECO1: repressible, systematic mutation set PMID:26357016
- ERG26: repressible, systematic mutation set PMID:26357016
- YNL235C: null, systematic mutation set PMID:26357016
- NHP2: repressible, systematic mutation set PMID:26357016
- PRP24: repressible, systematic mutation set PMID:26357016
- SLI1 (N-acetyltransferase): overexpression, classical genetics PMID:10825204; overexpression, classical genetics PMID:15025559
- ARC35 (Arc35p): repressible, systematic mutation set PMID:26357016
- COG1 (Golgi transport complex subunit COG1): null, systematic mutation set PMID:26357016
- GPC1: null, systematic mutation set PMID:26357016
- VPS61: null, systematic mutation set PMID:26357016
- RAV1: null, systematic mutation set PMID:26357016
- SPT8: null, systematic mutation set PMID:26357016
- ZPR1: repressible, systematic mutation set PMID:26357016
- RTA1: overexpression, classical genetics, increased resistance to myriocin PMID:39104838
- PDR16: null, systematic mutation set PMID:26357016
- HDA1: null, systematic mutation set PMID:26357016
- RIC1: null, systematic mutation set PMID:26357016
- ALE2: null, classical genetics PMID:26752183
- SLM3: null, systematic mutation set PMID:26357016
- YML012C-A: null, systematic mutation set PMID:26357016
- ARP5: null, systematic mutation set PMID:26357016
- RPL36B: null, systematic mutation set PMID:26357016
- GDH1: null, systematic mutation set PMID:26357016
- MSB3: null, systematic mutation set PMID:26357016
- SSN2: null, systematic mutation set PMID:26357016
- RSF1: null, systematic mutation set PMID:26357016
- ADK1: null, systematic mutation set PMID:26357016
- NEW1: null, systematic mutation set PMID:26357016
- VPS29: null, systematic mutation set PMID:26357016
- SEC31: repressible, systematic mutation set PMID:26357016
- APE3: null, systematic mutation set PMID:26357016
- YBR134W: null, systematic mutation set PMID:26357016
- ADG3: null, systematic mutation set PMID:26357016
- YLR217W: null, systematic mutation set PMID:26357016
- CVM1: overexpression, classical genetics, hyperresistant to myriocin, but unable to provide resistance in a cvm2-Δ or when the active site is  PMID:40601406
- PMP3: overexpression, classical genetics, 4-fold increase in resistance relative to wt PMID:25965669
- MDM1: null, classical genetics, attenuated growth inhibition; 48% reduction in growth during log phase growth in the null mutant com PMID:42202073
- KRE6: null, systematic mutation set PMID:26357016
- REA1: repressible, systematic mutation set PMID:26357016
- VPS13: null, systematic mutation set PMID:26357016
- YCK3: null, systematic mutation set PMID:26357016
- RPL22A: null, systematic mutation set PMID:26357016
- TRM5: repressible, systematic mutation set PMID:26357016
- RPS29B: null, systematic mutation set PMID:26357016
- YBR099C: null, systematic mutation set PMID:26357016
- ARP1: null, systematic mutation set PMID:26357016
- RFM1: null, systematic mutation set PMID:26357016
- RPS1A: null, systematic mutation set PMID:26357016
- PPG1: null, systematic mutation set PMID:26357016
- RPL27A (60S ribosomal protein eL27 RPL27A): null, systematic mutation set PMID:26357016
- YNL143C: null, systematic mutation set PMID:26357016
- RPC17: repressible, systematic mutation set PMID:26357016
- SNT309: null, systematic mutation set PMID:26357016
- YFH1 (ferroxidase): repressible, systematic mutation set PMID:26357016
- SIN3: null, systematic mutation set PMID:26357016
- VPS35: null, systematic mutation set PMID:26357016
- YGR151C: null, systematic mutation set PMID:26357016
- TSC13 (trans-2-enoyl-CoA reductase (NADPH) TSC13): repressible, systematic mutation set PMID:26357016
- SQT1: repressible, systematic mutation set PMID:26357016
- HOS2: null, systematic mutation set PMID:26357016
- APA1: null, systematic mutation set PMID:26357016
- EFG1: null, systematic mutation set PMID:26357016
- BMT2: null, systematic mutation set PMID:26357016
- VPS30: null, systematic mutation set PMID:26357016
- VPS54: null, classical genetics PMID:26357016; null, systematic mutation set PMID:26357016
- SNU56: repressible, systematic mutation set PMID:26357016
- WHI5: null, systematic mutation set PMID:26357016
- SPC72: null, systematic mutation set PMID:26357016
- SLM6: null, systematic mutation set PMID:26357016
- VPS52: null, classical genetics PMID:26357016; null, systematic mutation set PMID:26357016
- FAR11: null, systematic mutation set PMID:26357016
- TIP41: null, systematic mutation set PMID:26357016
- TUB2: repressible, systematic mutation set PMID:26357016
- GLC7: repressible, systematic mutation set PMID:26357016
- PUG1: overexpression, classical genetics, increased resistance to myriocin PMID:39104838
- NAT3: null, systematic mutation set PMID:26357016
- SWI4: null, systematic mutation set PMID:26357016
- SRB8 (Srb8p): null, systematic mutation set PMID:26357016
- RSP5: repressible, systematic mutation set PMID:26357016
- CYS3: null, systematic mutation set PMID:26357016
- MTR4: repressible, systematic mutation set PMID:26357016
- SWF1: null, systematic mutation set PMID:26357016
- YTM1: repressible, systematic mutation set PMID:26357016
- YNL057W: null, systematic mutation set PMID:26357016
- CDC24: repressible, systematic mutation set PMID:26357016
- DBP3: null, systematic mutation set PMID:26357016
- RPS10B: null, systematic mutation set PMID:26357016
- AIM26: null, systematic mutation set PMID:26357016
- FPK1: null, systematic mutation set PMID:26357016
- RIX1: repressible, systematic mutation set PMID:26357016
- DPC25: null, systematic mutation set PMID:26357016
- RSB1 (phospholipid-translocating ATPase RSB1): overexpression, classical genetics, increased resistance to myriocin PMID:39104838
- DEF1: null, systematic mutation set PMID:26357016
- RPL16A: null, classical genetics, increased resistance to treatment by myriocin PMID:41619027
- GIP3: null, systematic mutation set PMID:26357016
- GCR2: null, systematic mutation set PMID:26357016
- TEL2: repressible, systematic mutation set PMID:26357016
- SSE1: null, systematic mutation set PMID:26357016
- RPL16B: null, systematic mutation set PMID:26357016
- ENT4: null, systematic mutation set PMID:26357016
- SNC2: null, systematic mutation set PMID:26357016
- WAR1: null, systematic mutation set PMID:26357016
- SAC1: null, classical genetics PMID:20182505
- BUD28: null, systematic mutation set PMID:26357016
- RXT2: null, systematic mutation set PMID:26357016
- ERG3: null, systematic mutation set PMID:26357016
- PLC1: null, classical genetics, suppresses cell death due to sphingolipid deprivation PMID:15741172
- FAF1 (Faf1p): repressible, systematic mutation set PMID:26357016
- ELO3: null, classical genetics PMID:32212314
- RPL41B: null, systematic mutation set PMID:26357016
- SSL1: repressible, systematic mutation set PMID:26357016
- HAS1: repressible, systematic mutation set PMID:26357016
- GOS1: null, systematic mutation set PMID:26357016
- GAL7: null, systematic mutation set PMID:26357016
- CVM2: overexpression, classical genetics, hyperresistant to myriocin PMID:40601406
- SSK2: reduction of function, systematic mutation set PMID:34663920
- SPO20: null, systematic mutation set PMID:26357016
- KIN3 (serine/threonine protein kinase KIN3): null, systematic mutation set PMID:26357016
- THR4: null, systematic mutation set PMID:26357016
- MSS4: overexpression, classical genetics, suppresses cell death due to sphingolipid deprivation PMID:15741172
- ERG28: null, systematic mutation set PMID:26357016
- VRG4: repressible, systematic mutation set PMID:26357016
- ERG8: repressible, systematic mutation set PMID:26357016
- SCH9: null, systematic mutation set PMID:26357016; reduction of function, systematic mutation set PMID:34663920
- RFC5: repressible, systematic mutation set PMID:26357016
- CLB2: null, classical genetics, increased resistance relative to wt PMID:34062255
- YLR358C: null, systematic mutation set PMID:26357016
- YLR458W: repressible, systematic mutation set PMID:26357016
- LHP1: reduction of function, systematic mutation set PMID:34663920
- RPT5 (proteasome regulatory particle base subunit RPT5): repressible, systematic mutation set PMID:26357016
- QDR3: null, systematic mutation set PMID:26357016
- VPS51: null, classical genetics PMID:26357016; null, systematic mutation set PMID:26357016
- RPL20B: null, classical genetics, increased resistance to treatment by myriocin PMID:41619027
- UBP9: null, systematic mutation set PMID:26357016
- ARD1: null, systematic mutation set PMID:26357016
- IDH1: null, systematic mutation set PMID:26357016
- MCM2: repressible, systematic mutation set PMID:26357016
- RPS14A: reduction of function, systematic mutation set PMID:34663920
- SPI1: null, systematic mutation set PMID:26357016
- UBA2: repressible, systematic mutation set PMID:26357016
- FAR8: null, systematic mutation set PMID:26357016
- ARP2: repressible, systematic mutation set PMID:26357016
- LEM3: null, systematic mutation set PMID:26357016
- SAC7 (GTPase-activating protein SAC7): null, classical genetics, increased resistance to treatment by myriocin PMID:41619027
- CUE5: null, systematic mutation set PMID:26357016
- SRP40: null, systematic mutation set PMID:26357016
- IRR1: repressible, systematic mutation set PMID:26357016
- PKH1: overexpression, classical genetics PMID:10825204
- SGF73: null, systematic mutation set PMID:26357016
- RPL13A (60S ribosomal protein eL13 RPL13A): null, systematic mutation set PMID:26357016
- IRC14: null, systematic mutation set PMID:26357016
- GRC3: repressible, systematic mutation set PMID:26357016
- VPS63: null, systematic mutation set PMID:26357016
- OSH3: null, classical genetics PMID:15013450
- CAP1: null, systematic mutation set PMID:26357016
- YML101C-A: null, systematic mutation set PMID:26357016
- STN1: repressible, systematic mutation set PMID:26357016
- CDC37: repressible, systematic mutation set PMID:26357016
- STP4: null, systematic mutation set PMID:26357016
- ISW2: null, systematic mutation set PMID:26357016
- NPA3: repressible, systematic mutation set PMID:26357016
- RCL1: repressible, systematic mutation set PMID:26357016
- LAG1: null, classical genetics, lipid-free (minimal), less sensitive to serine palmitoyltransferase inihibition with increased viability compared to wt ce PMID:40608049
- NOC3: repressible, systematic mutation set PMID:26357016
- ERV14: null, systematic mutation set PMID:26357016
- ALT1: null, systematic mutation set PMID:26357016
- PHS1: repressible, systematic mutation set PMID:26357016
- CTK1: null, systematic mutation set PMID:26357016
- SOD1 (superoxide dismutase SOD1): null, systematic mutation set PMID:26357016
- YBR085C-A: null, systematic mutation set PMID:26357016
- ROK1: overexpression, classical genetics PMID:15013450; repressible, systematic mutation set PMID:26357016
- RNR1: null, classical genetics, increased resistance to treatment by myriocin PMID:41619027
- ZRT2: null, systematic mutation set PMID:26357016
- LOA1: null, systematic mutation set PMID:26357016
- PRP2 (DEAH-box RNA-dependent ATPase PRP2): repressible, systematic mutation set PMID:26357016
- RAD6: null, systematic mutation set PMID:26357016
- IDH2: null, systematic mutation set PMID:26357016
- SPB1: repressible, systematic mutation set PMID:26357016
- RNT1: repressible, systematic mutation set PMID:26357016
- PRM2 (pheromone-regulated protein PRM2): null, systematic mutation set PMID:26357016
- UME1: null, systematic mutation set PMID:26357016
- YNL067W-B: null, systematic mutation set PMID:26357016
- MAS1: repressible, systematic mutation set PMID:26357016
- TRM112: repressible, systematic mutation set PMID:26357016
- DNF2: null, systematic mutation set PMID:26357016
- YLR339C: repressible, systematic mutation set PMID:26357016
- ARF1: null, systematic mutation set PMID:26357016
- TRK1: null, systematic mutation set PMID:26357016
- CDH1: null, systematic mutation set PMID:26357016
- HEM25: null, systematic mutation set PMID:26357016
- CDC14: repressible, systematic mutation set PMID:26357016
- ROX3: null, systematic mutation set PMID:26357016
- PIL1: reduction of function, systematic mutation set PMID:34663920
- RPS16A: null, systematic mutation set PMID:26357016
- YMR052C-A: null, systematic mutation set PMID:26357016
- YMR103C: null, systematic mutation set PMID:26357016
- YPK1: overexpression, classical genetics PMID:10825204; overexpression, classical genetics PMID:15025559; overexpression, classical genetics PMID:15470109
- RBL2 (Rbl2p): null, systematic mutation set PMID:26357016
- EPL1: repressible, systematic mutation set PMID:26357016
- YDL118W: null, systematic mutation set PMID:26357016
- YSW1: null, systematic mutation set PMID:26357016
- NAM7: null, systematic mutation set PMID:26357016
- RTF1 (RNA polymerase-associated protein): null, systematic mutation set PMID:26357016
- CDC28: repressible, systematic mutation set PMID:26357016
- RPL20A: null, classical genetics, increased resistance to treatment by myriocin PMID:41619027
- YDR061W (uncharacterized protein): null, systematic mutation set PMID:26357016
- PUF2: null, systematic mutation set PMID:26357016
- RPL14B: null, systematic mutation set PMID:26357016
- RPS17A: null, systematic mutation set PMID:26357016
- DNF1: null, systematic mutation set PMID:26357016
- CAC2: null, systematic mutation set PMID:26357016
- RPL35B: null, systematic mutation set PMID:26357016
- JSN1: null, systematic mutation set PMID:26357016
- RPS18A: null, systematic mutation set PMID:26357016
- SNU71 (Snu71p): repressible, systematic mutation set PMID:26357016
- CBF5: repressible, systematic mutation set PMID:26357016
- MFA2: null, systematic mutation set PMID:26357016
- IRC8 (Irc8p): null, systematic mutation set PMID:26357016
- YLR402W: null, systematic mutation set PMID:26357016
- YOR376W: null, systematic mutation set PMID:26357016
- MSN5: null, systematic mutation set PMID:26357016
- RPS16B: null, systematic mutation set PMID:26357016
- NOP14: repressible, systematic mutation set PMID:26357016
- NSE5: repressible, systematic mutation set PMID:26357016
- CYB5: null, systematic mutation set PMID:26357016
- MBP1: null, systematic mutation set PMID:26357016
- TRS120: repressible, systematic mutation set PMID:26357016
- IKI3: null, systematic mutation set PMID:26357016
- VPS17: null, systematic mutation set PMID:26357016
- MSN4: reduction of function, systematic mutation set PMID:34663920
- RIB1: null, systematic mutation set PMID:26357016
- RPN3: repressible, systematic mutation set PMID:26357016
- STB5: null, systematic mutation set PMID:26357016
- YRB2: repressible, systematic mutation set PMID:26357016
- AAH1: null, systematic mutation set PMID:26357016
- MTC7: null, systematic mutation set PMID:26357016
- MES1: repressible, systematic mutation set PMID:26357016
- RPS30A: null, systematic mutation set PMID:26357016
- ERG20: repressible, systematic mutation set PMID:26357016
- VAM10: null, systematic mutation set PMID:26357016
- IRC19: null, systematic mutation set PMID:26357016
- RPL21A: null, systematic mutation set PMID:26357016
- TSC10: repressible, systematic mutation set PMID:26357016
- CHO1: reduction of function, systematic mutation set PMID:34663920
- FOL3: repressible, systematic mutation set PMID:26357016
- RRP43: repressible, systematic mutation set PMID:26357016
- RPS0B: null, systematic mutation set PMID:26357016; null, classical genetics, increased resistance to treatment by myriocin PMID:41619027
- TBF1: repressible, systematic mutation set PMID:26357016
- THP1: null, systematic mutation set PMID:26357016
- YTA7: null, classical genetics, increased resistance to treatment by myriocin PMID:41619027
- YBR144C: null, systematic mutation set PMID:26357016
- KAR2: repressible, systematic mutation set PMID:26357016
- ARF2: null, systematic mutation set PMID:26357016
- TGL5: null, systematic mutation set PMID:26357016
- SRF1: null, systematic mutation set PMID:26357016
- HIT1: null, systematic mutation set PMID:26357016
- SNT1: null, systematic mutation set PMID:26357016
- MUB1: null, systematic mutation set PMID:26357016
- ADE2: null, systematic mutation set PMID:26357016
- OPY1: null, classical genetics PMID:31758572
- HSE1: null, systematic mutation set PMID:26357016
- SPC24: repressible, systematic mutation set PMID:26357016
- STT4: repressible, systematic mutation set PMID:26357016
- LOC1: null, systematic mutation set PMID:26357016; null, classical genetics, increased resistance to treatment by myriocin PMID:41619027
- REG1: null, systematic mutation set PMID:26357016
- VPS53 (Vps53p): null, classical genetics PMID:26357016; reduction of function, classical genetics, mutant shows lower myriocin resistance than the null mutant PMID:26357016; null, systematic mutation set PMID:26357016
- VTI1: repressible, systematic mutation set PMID:26357016
- DBP6: repressible, systematic mutation set PMID:26357016
- DIP2: repressible, systematic mutation set PMID:26357016
- ORC1: repressible, systematic mutation set PMID:26357016
- GPI11: repressible, systematic mutation set PMID:26357016

Phenotype: resistance to chemicals: increased (myriocin)
Parent terms: is a resistance to chemicals: increased
